# regulation of protein sumoylation

Organism: Gallus gallus
Source: Gene Ontology annotations
Aspect: biological process
Evidence codes: ISA sequence alignment

Any process that modulates the frequency, rate or extent of the addition of SUMO groups to a protein.

Genes annotated directly (1):
- EGR1 (early growth response 1): involved in, ISA PMID:9501495

Further genes annotated to more specific terms (11):
- ARNT (aryl hydrocarbon receptor nuclear translocator)
- CAPN3 (calpain 3)
- CTNNB1 (catenin beta 1)
- GN3L (G protein nucleolar 3 like)
- GNL3 (G protein nucleolar 3)
- MUL1 (mitochondrial E3 ubiquitin protein ligase 1)
- PARK7 (Parkinsonism associated deglycase)
- PIAS3 (protein inhibitor of activated STAT 3)
- PIAS4 (protein inhibitor of activated STAT 4)
- RWDD3 (RWD domain containing 3)
- UBA2 (ubiquitin like modifier activating enzyme 2)

Identifier: GO:0033233
Synonyms: regulation of sumoylation
Parent terms: is a regulation of protein modification by small protein conjugation or removal
Regulates: regulates protein sumoylation
Child terms with annotated genes: negative regulation of protein sumoylation (5); positive regulation of protein sumoylation (7)
